response to phosphatidylethanolamine
Rattus norvegicus, Gene Ontology annotations

Any process that results in a change in state or activity of a cell or an organism (in terms of movement, secretion, enzyme production, gene expression, etc.) as a result of a phosphatidylethanolamine stimulus.

Identifier: GO:1905711
Synonyms: response to PE; response to phosphatidyl(amino)ethanols; response to phosphatidylethanolamines; response to PtdEtn
Parent terms: is a response to lipid; is a response to organophosphorus; is a response to oxygen-containing compound
Aspect: biological process
Evidence codes: IDA direct assay

Genes annotated directly (1):
- Crls1 (cardiolipin synthase 1): involved in, IDA PMID:1657995
